Organism: Homo sapiens
Source: Alliance of Genome Resources disease annotations
Evidence codes: IAGP association of genotype and phenotype; IDA direct assay; IEP expression pattern; IMP mutant phenotype

Associated genes (68):
- ACE (angiotensin I converting enzyme): marker, IEP PMID:17481528
- ACE2 (angiotensin converting enzyme 2): marker, IEP PMID:19212105
- ADAM8 (ADAM metallopeptidase domain 8): marker, IEP PMID:17979891
- ADAM9 (ADAM metallopeptidase domain 9): marker, IEP PMID:14997207
- AGR2 (anterior gradient 2, protein disulphide isomerase family member): marker, IEP PMID:19609859
- ALB (albumin): marker, IEP PMID:19011933
- ANXA2 (annexin A2): marker, IEP PMID:16450333; IEP PMID:19260470
- ANXA5 (annexin A5): marker, IEP PMID:19488907
- ANXA8 (annexin A8): marker, IEP PMID:18223320
- APOC1 (apolipoprotein C1): marker, IEP PMID:15876873
- BMI1 (BMI1 proto-oncogene, polycomb ring finger): marker, IEP PMID:19585519
- CALR (calreticulin): marker, IEP PMID:15289361
- CBX7 (chromobox 7): marker, IEP PMID:20185297
- CCKAR (cholecystokinin A receptor): marker, IEP PMID:12851875; IEP PMID:9239407
- CCKBR (cholecystokinin B receptor): marker, IEP PMID:12851875
- CCND1 (cyclin D1): marker, IEP PMID:17420962
- CD40 (CD40 molecule): implicated, IDA PMID:21436454; IMP PMID:23983255 | marker, IEP PMID:20976171
- CDK6 (cyclin dependent kinase 6): implicated, IDA PMID:24389175
- CDKN1A (cyclin dependent kinase inhibitor 1A): marker, IEP PMID:17671118
- CLDN4 (claudin 4): marker, IEP PMID:15693851
- DNMT1 (DNA methyltransferase 1): marker, IEP PMID:19424621
- DNMT3B (DNA methyltransferase 3 beta): marker, IEP PMID:22919364
- EGF (epidermal growth factor): marker, IEP PMID:18505086
- FASLG (Fas ligand): marker, IEP PMID:15375495 | implicated, IDA PMID:10547193
- FGF2 (fibroblast growth factor 2): marker, IEP PMID:12717266; IEP PMID:18704599
- FSCN1 (fascin actin-bundling protein 1): marker, IEP PMID:12109856
- GSTP1 (glutathione S-transferase pi 1): marker, IEP PMID:12488200 | implicated, IAGP PMID:17265526; IDA PMID:16537562
- HDAC1 (histone deacetylase 1): marker, IEP PMID:19424621
- HEATR1 (HEAT repeat containing 1): implicated, IMP PMID:26676747
- IGF1R (insulin like growth factor 1 receptor): marker, IEP PMID:14506643; IEP PMID:14627343
- IL4 (interleukin 4): implicated, IMP PMID:17942922
- IL4R (interleukin 4 receptor): marker, IEP PMID:17942922
- INS (insulin): marker, IEP PMID:19571666
- KDM2B (lysine demethylase 2B): marker, IEP PMID:23321669
- KRT7 (keratin 7): marker, IEP PMID:19260470
- L1CAM (L1 cell adhesion molecule): marker, IEP PMID:20162456
- MAPK3 (mitogen-activated protein kinase 3): implicated, IDA PMID:20179210
- MCM7 (minichromosome maintenance complex component 7): marker, IEP PMID:15548371
- MDM2 (MDM2 proto-oncogene): implicated, IAGP PMID:19752772 | marker, IEP PMID:15810085
- MEN1 (menin 1): marker, IEP PMID:19170121 | implicated, IDA PMID:19170121
- MET (MET proto-oncogene, receptor tyrosine kinase): marker, IEP PMID:7866999
- MGMT (O-6-methylguanine-DNA methyltransferase): marker, IEP PMID:9393761 | implicated, IAGP PMID:16844323
- MMP2 (matrix metallopeptidase 2): marker, IEP PMID:17377415
- MMP9 (matrix metallopeptidase 9): marker, IEP PMID:20332475; IEP PMID:18706098
- MSLN (mesothelin): implicated, IDA PMID:12874021 | marker, IEP PMID:19818733
- MUC1 (mucin 1, cell surface associated): marker, IEP PMID:14681945 | implicated, IDA PMID:19109152; IMP PMID:18713982
- MUC3A (mucin 3A, cell surface associated): marker, IEP PMID:12657964
- MUC4 (mucin 4, cell surface associated): marker, IEP PMID:16049287; IEP PMID:12657964
- MUC5AC (mucin 5AC, oligomeric mucus/gel-forming): marker, IEP PMID:10227724; IEP PMID:7657125
- MUC5B (mucin 5B, oligomeric mucus/gel-forming): marker, IEP PMID:7657125
- NME1 (NME/NM23 nucleoside diphosphate kinase 1): marker, IEP PMID:17492507
- NTRK3 (neurotrophic receptor tyrosine kinase 3): marker, IEP PMID:10209957; IEP PMID:11295066
- PALLD (palladin, cytoskeletal associated protein): marker, IEP PMID:17404500
- PAX6 (paired box 6): marker, IEP PMID:17849422
- PMS1 (PMS1 homolog 1, mismatch repair system component): implicated, IDA PMID:15856462
- PPARG (peroxisome proliferator activated receptor gamma): marker, IEP PMID:19396032
- RNF2 (ring finger protein 2): marker, IEP PMID:19585519
- RXRA (retinoid X receptor alpha): marker, IEP PMID:19396032
- SERPINA1 (serpin family A member 1): marker, IEP PMID:12488200
- SMAD4 (SMAD family member 4): marker, IEP PMID:15173084
- SMO (smoothened, frizzled class receptor): implicated, IMP PMID:16826192
- TGFB1 (transforming growth factor beta 1): marker, IEP PMID:16101174
- TGFBR2 (transforming growth factor beta receptor 2): marker, IEP PMID:10547197
- THBS1 (thrombospondin 1): implicated, IDA PMID:19065635 | marker, IEP PMID:12429967
- TMPRSS3 (transmembrane serine protease 3): marker, IEP PMID:14695172
- TSC2 (TSC complex subunit 2): marker, IEP PMID:16213898
- TYMP (thymidine phosphorylase): marker, IEP PMID:19760965
- VHL (von Hippel-Lindau tumor suppressor): implicated, IDA PMID:19065635

Further genes annotated to more specific terms (37):
SMAD2, NRAS, RALA, EIF5A, TGFB3, RAC1, TP63, S100A8, TP73, EIF5A2, CFHR3, CCNE1, PTPRM, PTPRB, TGFBR1, MIR155, FUBP1, KRAS, MIR494, CD59, HRAS, CCNE2, HSPA8, PIK3R2, EIF5AL1,
VEGFD, E2F1, GOT1, FOXM1, VNN1, TP53, PLD1, TGFB2, CDK4, AKR7A2, PIK3CG, GLIPR2

Disease: pancreatic ductal carcinoma
A pancreatic carcinoma located in the pancreatic duct.
Identifier: DOID:3587
Synonyms: ductal carcinoma of the pancreas; duct cell carcinoma of the pancreas; malignant neoplasm of duct of Wirsung; Pancreas Duct-Cell Carcinoma; Pancreas Duct-Cell Carcinomas; pancreatic ductal carcinomas
Parent terms: is a pancreatic carcinoma; is a Ductal Carcinoma
Child terms with annotated genes: pancreatic ductal adenocarcinoma (42)
